biliverdin reductase [NAD(P)H] activity
Danio rerio, Gene Ontology annotations

Catalysis of the reaction: bilirubin IXalpha + NAD(P)+ = biliverdin IXalpha + NAD(P)H + H+.

Identifier: GO:0004074
Synonyms: biliverdin reductase [NAD(P)+] activity
Parent terms: is a oxidoreductase activity, acting on the CH-CH group of donors, NAD or NADP as acceptor
Aspect: molecular function
Evidence codes: IEA electronic annotation

Genes annotated directly (1):
- blvrb (biliverdin reductase B): enables, IEA
